Organism: Homo sapiens
Source: TargetScan Human 7.2
Method: predicted from conserved seed matches in 3' UTRs; 8mer sites are usually the strongest, then 7mer-m8 and 7mer-A1

Predicted targets whose best site is 7mer-a1 (4):
ZNF385A, CREB1, AMD1, IGLON5

Predicted targets whose best site is 7mer-m8 (2):
KANSL1, SMTNL2

Predicted targets whose best site is 8mer (4):
DUSP10, GNA13, GDNF, LITAF

microRNA family: miR-450-5p
